Disease: orofaciodigital syndrome 17
Species: Homo sapiens
Database: GenCC gene-disease validity submissions
Identifier: MONDO:0033375

Genes (1):
- INTU (inturned planar cell polarity protein): moderate (autosomal recessive, Ambry Genetics); limited (unknown, Labcorp Genetics (formerly Invitae)) PMID:27158779 PMID:29451301; strong (autosomal recessive, PanelApp Australia) PMID:20067783 PMID:27158779
